ZBED4 (zinc finger BED-type containing 4)
Homo sapiens, ChEA3 tissue library, cervix

Content: genes co-expressed with the factor in samples of this tissue

Co-expressed genes (300):
ZNF318, NONOP2, AC069282.6, ABHD12, PRSS16, SIX1, CTAGE4, ANKS6, APMAP, NANP, HOXD8, RIMS3, CYTH3, FIGN, CCNYL2, MTMR4, DYNC2H1, FAM199X, SLC25A43, TMEM123, GPRIN1, LRRC1, CTAGE8, RP11-381E24.1, CTAGE15,
C1QTNF3, TEX15, RAD54B, COQ2, LYPD6, DEK, NETO2, PRKAB2, ASLP1, RP11-219A15.1, PPP6R2, LRATD2, SACK1B, EGFR, ENTPD6, TDRD9, RP11-678L1.1, PDE6C, ATP5F1AP10, CTD-2583A14.11, PABPC1, VN1R81P, OXCT2, HOXD9, RP11-814E24.3,
SERTAD2, CANT1, ANKIB1, HOXD11, ELK4, APLN, THEM5, FUBP1, DENND11, CRKL, EPB41L2, SYCE1, DDX42, GNAS, GTF2H4, HOXD10, AC006014.8, PPP1R3D, AC010733.5, VOPP1, CHAD, CIBAR2, P3H2, RP11-562I5.2, RP11-157L3.11,
MACIR, SCAF4, RP11-528A10.2, ZBTB33, PSG1, LHX5, ZC3HAV1L, KCNK10, ZDHHC3, IMPG1, GALNT12, SLC41A1, PDIA4, HOXC4, ZNF749, CMTM4, TRIM44, RP11-490K7.4, VCF1, NLRP10, MTCO2P15, MTND2P26, EPB41L4B, MTAPP2, PSG7,
NMNAT2, ZBTB5, STRN, PSG3, STRADA, FAM20B, RALGPS2, MTATP6P15, TGFBRAP1, FNTB, WWC2, RP6-191P20.3, RBM26, KIF13A, RNPS1, C2CD2, IPPK, TRAPPC10, PLXNB2, JAG2, DSTNP1, RP5-862P8.2, ZBTB34, MPZL1, GBX1,
GPRC6A, HEPHL1, MTCO1P15, CDH12P2, RFX6, RP11-811I15.1, MTCO3P15, PRELID3B, PSG9, STK35, LPGAT1, PLCB3, ZNF77, SLC68A2P, CCK, SYPL2, ASXL2, ATG16L1, ARGLU1, CTSZ, FOXJ2, METAP1D, ZNF831, CPT1B, NRIP1,
SRSF1, RRAS2, PON2, TRERF1, KIF14, KRT81, ALDH4A1, PIAS3, TSLIG3A, VWA3B, ARAP3, RTKN, AP000350.6, SYT7, JPH1, OR5P3, DRC4, RP11-87N3.6, FAM229A, PPM1J, RP11-30M20.1, OR5P2, AC090945.1, TMEM63B, FIGNL1,
RP11-520B13.8, RP11-298A10.1, TBC1D22B, CMTM1, RP11-44N12.4, PSG11, WWP1, RP11-601H16.1, LDB1, TSPAN12, SLC16A2, CKMT1A, TMX2P1, OR6L1P, OR5P1P, STOX2, LPAR2, KLF7P1, TLCD4-RWDD3, REPS1, ADAT2, ARPC4-TTLL3, ARHGAP32, PNN, RSAD1,
FBXO41, ANKRD27, MAPRE3, MAGOH2P, TCERG1, TEX13B, ZNF700, MYSM1, PHF7, KB-1562D12.2, CKMT1B, TUBBP10, MTERF3, VGLL1, CRELD2, INSM2, GALNT18, KITLG, OR5P4P, SERTAD4, KCNS1, TCFL5, AF196972.3, USP35, ALG12,
CAPN2, ADCK2, CCDC61, SEC61A2, RP11-589C21.2, PHACTR2, NFE2L3P1, SOHLH2, ZNF609, VN1R108P, UHMK1, ZNF212, AL590762.10, HOXB5, CAPRIN2, MICAL2, C20orf202, RAVER2, PPT2-EGFL8, LUC7L2, RP5-875O13.7, PLD2, CTAGE6, SMAD3, RP3-468K18.6,
MTCL2, BMAL1, PPP5C, CTA-246H3.11, AGL, SRSF11, HMGXB3, RFXAP, DCUN1D5, PACSIN2, A3GALT2, RP11-562I5.1, AC009310.1, UBE2O, RBAK, FRG1FP, MINAR1, NPY4R, SERBP1, TCHHL1, ZRANB2, RP11-5A11.2, UNK, ATAT1, ATXN1L,
NOXRED1, AFAP1L1, DISP1, NFRKB, AC006130.4, PPP1R13L, SH3GL2, ERG, MDC1, CACUL1, ZNF132, ADAMTS16, FAM185BP, CRYGS, RAB19, LANCL1, TRIP10, PLK2, MBOAT7, AC007386.3, SMIM13, PAIP2B, KEL, MINK1, GAD2
